miR-154-3p
Mus musculus, TargetScan Mouse

Method: predicted from conserved seed matches in 3' UTRs; 8mer sites are usually the strongest, then 7mer-m8 and 7mer-A1

Predicted targets whose best site is 7mer-1a (34):
- Gnpda2 (glucosamine-6-phosphate deaminase 2)
- Pphln1 (periphilin 1)
- Hoxc10 (homeobox C10)
- Snx9 (sorting nexin 9)
- Ccdc85a (coiled-coil domain containing 85A)
- Npm1 (nucleophosmin 1)
- Marchf3 (membrane associated ring-CH-type finger 3)
- Spry1 (sprouty RTK signaling antagonist 1)
- Stk35 (serine/threonine kinase 35)
- Trp53bp1 (transformation related protein 53 binding protein 1)
- Dpp10 (dipeptidylpeptidase 10)
- Npepps (aminopeptidase puromycin sensitive)
- Aplp2 (amyloid beta precursor-like protein 2)
- Gpr26 (G protein-coupled receptor 26)
- Apc (APC, WNT signaling pathway regulator)
- Shisa9 (shisa family member 9)
- Cux1 (cut-like homeobox 1)
- Dcc (DCC netrin 1 receptor)
- Zbtb1 (zinc finger and BTB domain containing 1)
- Tmem126a (transmembrane protein 126A)
- Armh4 (armadillo-like helical domain containing 4)
- Foxk2 (forkhead box K2)
- Pcgf3 (polycomb group ring finger 3)
- Fam168a (family with sequence similarity 168, member A)
- Lrp4 (low density lipoprotein receptor-related protein 4)
- Uqcc5 (ubiquinol-cytochrome c reductase complex assembly factor 5)
- Kras (Kras proto-oncogene, GTPase)
- 2210408I21Rik (RIKEN cDNA 2210408I21 gene)
- Dnmt3a (DNA methyltransferase 3A)
- Mex3a (mex3 RNA binding family member A)
- Dyrk2 (dual-specificity tyrosine phosphorylation regulated kinase 2)
- Actn1 (actinin, alpha 1)
- Septin7 (septin 7)
- Klf12 (Kruppel-like transcription factor 12)

Predicted targets whose best site is 7mer-m8 (72):
2510009E07Rik, Acyp1, Agap3, Api5, Arhgap26, Azin1, Bod1l, Brd3, Calb2, Castor2, Ccar1, Cdc73, Clcn3, Crebrf, Csmd3, Cul4b, Dnaja1, Dock4, Elavl2, Eloa, Eny2, Etv1, Fmr1, Fosl2, Fstl4,
Gad2, Gatad2b, Gpc6, Ilrun, Irs4, Kdm6a, Kpna3, Lin54, Macir, Mapk9, Megf9, Naa30, Nsmce4a, Pag1, Pank1, Pank3, Pik3c2b, Ppargc1a, Ppm1a, Ppp2ca, Prpf40a, Pura, Rbms1, Rc3h1, Rhoa,
Rnf38, Rnf44, Runx1t1, Sfmbt1, Slc9a1, Snx6, Spred2, Tfdp2, Tmem184b, Tmf1, Tnpo1, Top1, Trio, Tshz3, Txnip, Ube2q1, Umad1, Usp27x, Zbtb7c, Zfp36l2, Zfp449, Zmym4

Predicted targets whose best site is 8mer (69):
- Abca8b (ATP-binding cassette, sub-family A member 8b)
- Afdn (afadin, adherens junction formation factor)
- Alg14 (asparagine-linked glycosylation 14)
- Anks1b (ankyrin repeat and sterile alpha motif domain containing 1B)
- Anp32e (acidic nuclear phosphoprotein 32 family member E)
- Arid2 (AT-rich interaction domain 2)
- Asap2 (ArfGAP with SH3 domain, ankyrin repeat and PH domain 2)
- Atf2 (activating transcription factor 2)
- Atp11c (ATPase, class VI, type 11C)
- Bmi1 (Bmi1 proto-oncogene, polycomb ring finger)
- Ccsap (centriole, cilia and spindle associated protein)
- Cdh8 (cadherin 8)
- Chd5 (chromodomain helicase DNA binding protein 5)
- Chka (choline kinase alpha)
- Cnr1 (cannabinoid receptor 1)
- Dact1 (dishevelled-binding antagonist of beta-catenin 1)
- Dpp8 (dipeptidylpeptidase 8)
- Dyrk1a (dual-specificity tyrosine phosphorylation regulated kinase 1a)
- Gpm6a (glycoprotein m6a)
- Hcn1 (hyperpolarization activated cyclic nucleotide gated potassium channel 1)
- Hectd4 (HECT domain E3 ubiquitin protein ligase 4)
- Hecw2 (HECT, C2 and WW domain containing E3 ubiquitin protein ligase 2)
- Jchain (immunoglobulin joining chain)
- Kcnh7 (potassium voltage-gated channel, subfamily H (eag-related), member 7)
- Lhx9 (LIM homeobox protein 9)
- Lnpep (leucyl/cystinyl aminopeptidase)
- Magi2 (membrane associated guanylate kinase, WW and PDZ domain containing 2)
- Mllt3 (myeloid/lymphoid or mixed-lineage leukemia; translocated to, 3)
- Mpl (Mpl proto-oncogene, thrombopoietin receptor)
- Nlk (nemo like kinase)
- Osbpl8 (oxysterol binding protein-like 8)
- Pde10a (phosphodiesterase 10A)
- Pde4d (phosphodiesterase 4D, cAMP specific)
- Pdhx (pyruvate dehydrogenase complex, component X)
- Pkp1 (plakophilin 1)
- Ppp2r5e (protein phosphatase 2, regulatory subunit B', epsilon)
- Ppp4r4 (protein phosphatase 4, regulatory subunit 4)
- Prkaa1 (protein kinase, AMP-activated, alpha 1 catalytic subunit)
- Prpf3 (pre-mRNA processing factor 3)
- Pum2 (pumilio RNA-binding family member 2)
- Rapgef3 (Rap guanine nucleotide exchange factor (GEF) 3)
- Reps2 (RALBP1 associated Eps domain containing protein 2)
- Rfx3 (regulatory factor X, 3 (influences HLA class II expression))
- Rgs7bp (regulator of G-protein signalling 7 binding protein)
- Rp2 (retinitis pigmentosa 2 homolog)
- Sema3c (sema domain, immunoglobulin domain (Ig), short basic domain, secreted, (semaphorin) 3C)
- Sirt1 (sirtuin 1)
- Slc39a6 (solute carrier family 39 (metal ion transporter), member 6)
- Smad7 (SMAD family member 7)
- Smc1a (structural maintenance of chromosomes 1A)
- Snrnp40 (small nuclear ribonucleoprotein 40 (U5))
- Sp3 (trans-acting transcription factor 3)
- St6gal2 (beta galactoside alpha 2,6 sialyltransferase 2)
- Stim2 (stromal interaction molecule 2)
- Stxbp3 (syntaxin binding protein 3)
- Styx (serine/threonine/tyrosine interaction protein)
- Styx-ps (serine/threonine/tyrosine interacting protein, pseudogene)
- Tead1 (TEA domain family member 1)
- Tmem178b (transmembrane protein 178B)
- Tmem196 (transmembrane protein 196)
- Tmem204 (transmembrane protein 204)
- Trib2 (tribbles pseudokinase 2)
- Vti1b (vesicle transport through interaction with t-SNAREs 1B)
- Ypel4 (yippee like 4)
- Zbed6 (zinc finger, BED type containing 6)
- Zc3h15 (zinc finger CCCH-type containing 15)
- Zeb2 (zinc finger E-box binding homeobox 2)
- Zfp146 (zinc finger protein 146)
- Zfp281 (zinc finger protein 281)
